Organism: Homo sapiens
Source: DSigDB
Evidence: PubChem bioassay activity

Targets (3):
- EHMT2 (euchromatic histone lysine methyltransferase 2): Potency 2.5119 uM
- POLK (DNA polymerase kappa): Potency 11.2202 uM; Potency 29.9349 uM
- STK33 (serine/threonine kinase 33)

Compound: 9-Hydroxycamptothecin
